# post-mRNA release spliceosomal complex

Organism: Danio rerio
Source: Gene Ontology annotations
Aspect: cellular component
Evidence codes: IBA biological aspect of ancestor

A spliceosomal complex that is formed following the release of the spliced product from the post-spliceosomal complex and contains the excised intron and three snRNPs, either U2 or U12, U5, and either U6 or U6atac.

Genes annotated directly: part of, IBA (6):
yju2b, syf2, crnkl1, cwf19l2, sde2, cwf19l1

Further genes annotated to more specific terms (1):
tfip11

Identifier: GO:0071014
Parent terms: is a spliceosomal complex
Child terms with annotated genes: U2-type post-mRNA release spliceosomal complex (1)
